Phenotype: spheroid vegetative cell
Species: Schizosaccharomyces pombe
Database: PomBase single-locus phenotype annotations
Description: A cell morphology phenotype observed in the vegetative growth phase of the life cycle in which a cell is shaped in the form of a spheroid. In spheroid cells, there is much less difference between the long and short axes of the cell than in wild type. Spheroid cells may shorter than normal, with approximately the same diameter as normal, or they may be enlarged.
Identifier: FYPO:0000021
Synonyms: rounded vegetative cell; spheroid cell during vegetative growth
Parent terms: is a spheroid cell; is a abnormal vegetative cell shape
Child terms with annotated genes: spherical vegetative cell (24); swollen spheroid vegetative cell (11); normal volume spheroid vegetative cell (54); viable spheroid vegetative cell (60); inviable spheroid vegetative cell (72); septated spheroid vegetative cell (7)

Genes whose perturbation gives this phenotype (41):
- srp54 (RNA-binding signal recognition particle subunit Srp54): srp54-R194L (amino_acid_mutation, Not assayed or wild type, microscopy) PMID:7969124
- ags1 (cell wall alpha-1,3-glucan synthase Ags1): ags1-1 (nucleotide_mutation, Not assayed or wild type, microscopy) PMID:9689051
- pmo25 (mo25 family protein Pmo25): pmo25-35 (amino_acid_mutation, Not assayed or wild type, microscopy) PMID:20826805
- rst2 (DNA-binding transcription factor, glucose starvation sensing, Rst2): rst2+ (wild_type, Overexpression, microscopy) PMID:29316864; rst2-C2H2delta (partial_amino_acid_deletion, Overexpression, microscopy) PMID:29316864
- nak1 (PAK-like kinase Nak1): nak1-125 (amino_acid_mutation, Not assayed or wild type, microscopy) PMID:20826805
- rng10 (protein Rng10): rng10delta (deletion, microscopy) PMID:27385337
- rga1 (Rho-type GTPase-activating protein Rga1): rga1+ (wild_type, Overexpression, microscopy) PMID:11737264
- trz2 (3'-tRNA-processing endonuclease Trz2): trz2+ (wild_type, Overexpression, microscopy) PMID:21208191
- mor2 (morphogenesis protein Mor2): mor2-786 (nucleotide_mutation, Not assayed or wild type, microscopy) PMID:20826805
- orb6 (serine/threonine protein kinase Orb6): orb6-25 (unknown, Not assayed or wild type, microscopy) PMID:12646585; orb6-25 (unknown, Not assayed or wild type, microscopy) PMID:20826805
- cdc42 (Rho family GTPase Cdc42): cdc42+ (wild_type, Knockdown, microscopy) PMID:41855172; cdc42-mCherrySW-2ritC (fusion_or_chimera, Not assayed or wild type, microscopy) PMID:39333500
- rho2 (Rho family GTPase Rho2): rho2-G17V (amino_acid_mutation, Not assayed or wild type, microscopy) PMID:9405296
- rad24 (14-3-3 protein Rad24): rad24delta (deletion, microscopy) PMID:26891792
- mdm10 (Mdm10/Mdm12/Mmm1 complex subunit Mdm10): mdm10delta (deletion, microscopy) PMID:23697806
- guk1 (guanylate kinase): guk1delta (deletion, microscopy) PMID:23697806
- rga6 (Rho-type GTPase-activating protein Rga6): rga6delta (deletion, microscopy) PMID:30279276
- pob1 (Boi family protein): pob1+ (wild_type, Overexpression, microscopy) PMID:24147005
- rga3 (Rho-type GTPase-activating protein Rga3): rga3deltaC1 (partial_amino_acid_deletion, Not assayed or wild type, microscopy) PMID:30279276
- rga4 (Rho-type GTPase-activating protein Rga4): rga4delta (deletion, microscopy) PMID:30279276
- hos2 (class 1 histone deacetylase Hos2): hos2+ (wild_type, Overexpression, microscopy) PMID:22559741
- rho1 (Rho family GTPase Rho1): rho1-T20N (amino_acid_mutation, Overexpression, microscopy) PMID:9491802
- prz1 (calcineurin-responsive transcription factor Prz1): prz1+ (wild_type, Overexpression, microscopy) PMID:22496451
- mrp1 (ncRNA): mrp1-B7 (nucleotide_mutation, Not assayed or wild type, microscopy) PMID:8887563
- fim1 (fimbrin): fim1delta (deletion, microscopy) PMID:11694585
- gms1 (Golgi UDP-galactose transmembrane transporter Gms1): gms1delta (deletion, microscopy) PMID:22988247
- wsc1 (transmembrane receptor Wsc1): wsc1+ (wild_type, Overexpression, microscopy) PMID:23907979
- cki2 (serine/threonine protein kinase (CK1 family) Cki2): cki2+ (wild_type, Overexpression, microscopy) PMID:8163505
- aps1 (diadenosine 5',5'''-p1,p6-hexaphosphate hydrolase Aps1): aps1+ (wild_type, Overexpression, microscopy) PMID:12387729
- cyk3 (cytokinesis protein Cyk3): cyk3delta (deletion, microscopy) PMID:22573890
- ump1 (proteasome maturation factor Ump1): ump1delta (deletion, microscopy) PMID:39473973
- gef1 (RhoGEF for Cdc42 (Gef1)): gef1+ (wild_type, Overexpression, microscopy) PMID:12972551
- arc3 (ARP2/3 actin-organizing complex subunit Arc21): arc3+ (wild_type, Knockdown, microscopy) PMID:21449051
- myo52 (myosin type V): myo52delta (deletion, cell growth assay) PMID:11359928; myo4-mA (amino_acid_mutation, Not assayed or wild type, microscopy) PMID:11359928
- myo1 (myosin I myo1): myo1-IQ1-AA (amino_acid_mutation, Not assayed or wild type, microscopy) PMID:21693583; myo1delta (deletion, cell growth assay) PMID:21693583; myo1-IQ2-AA (amino_acid_mutation, Not assayed or wild type, microscopy) PMID:21693583
- mid2 (septin ring organizing protein): mid2+ (wild_type, Overexpression, microscopy) PMID:12668659
- ssp1 (calcium/calmodulin-dependent (CaMKK) protein kinase Ssp1): ssp1-VEV431AAA,EV437AA (amino_acid_mutation, Not assayed or wild type, microscopy) PMID:19371376; ssp1delta431-438 (partial_amino_acid_deletion, Not assayed or wild type, microscopy) PMID:19371376; ssp1+ (wild_type, Overexpression, microscopy) PMID:7628434
- cnx1 (calnexin Cnx1): cnx1-mini (partial_amino_acid_deletion, Not assayed or wild type, microscopy) PMID:17230581; cnx1-ss14 (partial_amino_acid_deletion, Not assayed or wild type, microscopy) PMID:17230581; cnx1-smini (partial_amino_acid_deletion, Not assayed or wild type, microscopy) PMID:17230581; 1 more
- pmp1 (dual-specificity MAP kinase phosphatase Pmp1): pmp1delta (deletion, microscopy) PMID:9427748
- bgs4 (cell wall and secondary septum 1,6 branched 1,3-beta-glucan synthase catalytic subunit Bgs4): bgs4+ (wild_type, Overexpression, microscopy) PMID:15615781
- ppe1 (serine/threonine protein phosphatase PP6 catalytic subunit Ppe1): ppe1delta (deletion, microscopy) PMID:7628434
- end4 (clathrin adaptor End4): end4delta (deletion, microscopy) PMID:15827087

Further genes annotated to more specific terms (112):
- rpn9 (19S proteasome regulatory subunit Rpn9)
- rga8 (putatiRho-type GTPase-activating protein Rga8)
- mdm34 (protein Mdm34)
- mob2 (protein kinase activator Mob2)
- paa1 (serine/threonine protein phosphatase PP2A scaffold subunit Paa1)
- ekc1 (protein phosphatase regulatory subunit Ekc1)
- hsp90 (Hsp90 chaperone)
- ypa2 (serine/threonine-protein phosphatase 2A activator 2)
- pab1 (serine/threonine protein phosphatase PP2A regulatory subunit B-55 Pab1)
- rpe1 (ribulose phosphate 3-epimerase)
- pdi1 (protein disulfide isomerase)
- for3 (formin For3)
- pre9 (proteasome core particle subunit alpha 3)
- fol1 (dihydropteroate synthase)
- tnr3 (thiamine diphosphokinase Tnr3/ Nudix hydrolase fusion protein)
- ral2 (Ras1-Scd pathway protein Ral2)
- SPOM_SPAC806.06C (nicotinamide mononucleotide adenylyltransferase)
- bgs3 (cell wall 1,3-beta-glucan synthase catalytic subunit Bgs3)
- slf1 (protein Slf1)
- cka1 (serine/threonine protein kinase Cka1)
- sog2 (leucine-rich repeat protein Sog2)
- knh1 (KRE9-like protein)
- mae2 (malate dehydrogenase Mae2)
- tip41 (TIP41 type 2a phosphatase regulator Tip41)
- skb15 (p21-activated protein kinase inhibitor Skb15)
- scd2 (Cdc42 GTPase complex scaffold subunit Scd2)
- mub1 (MYND-type zinc finger protein Mub1)
- tor2 (TORC1 serine/threonine protein kinase Tor2)
- ubr1 (N-end-recognizing protein, UBR ubiquitin-protein ligase E3 Ubr1)
- vps16 (HOPS complex subunit Vps16)
- skb1 (protein arginine N-methyltransferase Skb1)
- ucp7 (UBA/TPR/DNAJ domain protein Ucp7)
- smi1 (beta-glucan synthase adaptor protein Smi1)
- tea4 (tip elongation aberrant protein Tea4)
- urh2 (uridine ribohydrolase)
- kcs1 (inositol polyphosphate kinase)
- ckb1 (CK2 family regulatory subunit Ckb1)
- rga2 (putative Rho-type GTPase-activating protein Rga2)
- pep3 (ubiquitin-protein ligase E3)
- clc1 (clathrin light chain Clc1)
- tti2 (protein Tti2)
- mmf1 (mitochondrial matrix protein, YjgF family protein Mmf1, reactive intermediate imine deaminase A homolog Mmf1)
- krp1 (kexin)
- efc25 (Ras guanine nucleotide exchange factor efc25)
- mcp60 (protein Mcp60)
- arg82 (inositol polyphosphate kinase)
- imt2 (mannosyltransferase Imt2)
- pop8 (RNase P and RNase MRP subunit Pop8)
- vrg4 (GDP-mannose transporter Vrg4)
- etp1 (monooxygenase-ferredoxin fusion protein)
- ghs2 (glucosidase)
- ogm1 (ER membrane protein O-mannosyltransferase Ogm1)
- svf1 (ER to Golgi ceramide transport protein, lipocalin superfamily Svf1)
- atm1 (ABC family Fe transporter Atm1)
- sec59 (dolichol kinase Sec59)
- trs120 (TRAPP complex subunit Trs120)
- asp1 (inositol hexakisphosphate kinase/inositol pyrophosphate synthase)
- psu1 (beta-glucosidase Psu1)
- par1 (serine/threonine protein phosphatase PP2A regulatory subunit B-56 Par1)
- ggt1 (gamma-glutamyltranspeptidase Ggt1)
- pka1 (cAMP-dependent protein kinase catalytic subunit Pka1)
- tor1 (TORC2 serine/threonine protein kinase Tor1)
- SPOM_SPBC19C2.10 (BAR adaptor protein)
- vps41 (HOPS complex subunit Vps41)
- ypt5 (GTPase Ypt5)
- mtq2 (eRF1 methyltransferase Mtq2)
- par2 (serine/threonine protein phosphatase PP2A regulatory subunit B-56 Par2)
- meu29 (protein meu29)
- vps4 (AAA family ATPase Vps4)
- cam2 (myosin I light chain Cam2)
- ppr10 (protein Ppr10)
- rga5 (Rho-type GTPase-activating protein Rga5)
- ero12 (ER protein folding oxidoreductin Ero1b)
- mtx1 (metaxin 1)
- dri1 (RNA-binding protein involved in heterochromatin assembly Dri1)
- cwg2 (geranylgeranyltransferase type 1 beta subunit Cwg2)
- adn2 (transcription factor)
- cpp1 (protein farnesyltransferase beta subunit Cpp1)
- rdp1 (RNA-directed RNA polymerase (RDRC) Rdp1)
- rpl2501 (60S ribosomal protein uL23)
- vps32 (ESCRT-III subunit protein Vps32)
- shk1 (PAK-like kinase Shk1)
- osh6 (oxysterol binding protein)
- mtm1 (Mn(2+) ion transporter)
- fol2 (GTP cyclohydrolase)
- mkh1 (MEK kinase (MEKK) Mkh1)
- kin1 (MARK/PAR-1 kinase Kin1)
- och1 (Golgi alpha-1,6-mannosyltransferase Och1)
- sts5 (Dis3L2-like 3'-5'-exoribonuclease)
- ogm4 (ER membrane O-mannosyltransferase Ogm4)
- SPOM_SPAC4H3.09 (type II fatty acid synthase subunit)
- ppa2 (serine/threonine protein phosphatase PP2A catalytic subunit Ppa2)
- rot1 (chaperone Rot1)
- its8 (pig-N family GPI synthesis protein)
- sen2 (tRNA-splicing endonuclease catalytic subunit Sen2)
- mnn9 (mannan polymerase complex subunit Mnn9)
- pck2 (protein kinase C Pck2)
- cap1 (adenylyl cyclase-associated protein Cap1)
- met7 (folylpolyglutamate synthase Met7)
- dys1 (eIF-5A-deoxyhypusine synthase)
- gpi18 (dolichyl-phosphate-mannose--glycolipid alpha-mannosyltransferase PIGV)
- pss1 (heat shock protein Pss1)
- ost4 (oligosaccharyltransferase subunit Ost4)
- atd1 (aldehyde dehydrogenase)
- scd1 (RhoGEF Scd1)
- cwh43 (glycosylceramide biosynthesis protein)
- trm112 (methyltransferase complex regulatory subunit Trm112)
- skb5 (Shk1 kinase-binding protein 5)
- bgs1 (primary septum and spore wall linear 1,3-beta-glucan synthase catalytic subunit Bgs1)
- hsp10 (protein Hsp10)
- ras1 (GTPase Ras1)
- not1 (CCR4-Not complex subunit Not1)
